Organism: Homo sapiens
Source: miEAA, GO Annotations indirect mature

microRNAs (4):
- hsa-miR-25-3p
- hsa-miR-544a
- hsa-miR-15b-5p
- hsa-miR-378a-3p

microRNA set: regulation of acrosomal vesicle exocytosis (GO:2000367)
